# PD230833

Organism: Homo sapiens
Source: Probes & Drugs

Targets (7):
- KDM4E (lysine demethylase 4E): biochemical pActivity 4.45
- HTT (huntingtin): biochemical pActivity 4.9
- POLB (DNA polymerase beta): biochemical pActivity 4.4
- ALDH1A1 (aldehyde dehydrogenase 1 family member A1): biochemical pActivity 4.45
- HPGD (15-hydroxyprostaglandin dehydrogenase): biochemical pActivity 4.45
- MAPT (microtubule associated protein tau): biochemical pActivity 5.18
- LMNA (lamin A/C): biochemical pActivity 5.9
